# ASCL1

Organism: Homo sapiens
Source: Harmonizome dataset JASPAR Predicted Human Transcription Factor Targets 2025
Set type: transcription factor
Association: target gene-transcription factor associations predicted using known transcription factor binding site motifs
Measurement: association by computational motif search

achaete-scute family bHLH transcription factor 1. This gene encodes a member of the basic helix-loop-helix (BHLH) family of transcription factors. The protein activates transcription by binding to the E box (5'-CANNTG-3'). Dimerization with other BHLH proteins is required for efficient DNA binding. This protein plays a role in the neuronal commitment and differentiation and in the generation of olfactory and autonomic neurons. Mutations in this gene may contribute to the congenital central hypoventilation syndrome (CCHS) phenotype in rare cases. [provided by RefSeq, Jul 2008] (NCBI Entrez Gene Database, 429)

Genes (2500):
CSF2RA, H3C7, KRTAP5-7, CCDC166, KRTAP4-3, KRTAP5-2, KRTAP4-4, KRTAP4-12, P2RY8, KRTAP4-6, KRTAP5-11, UBL4A, KRTAP4-5, VDR, LRRC26, H2AC11, ZNF835, ATXN2, ZP4, KRTAP10-11, H4C15, PHLDA1, EPPK1, KRTAP16-1, SCGB1C2,
MOCOS, USP48, GLS2, RIMBP3C, KRTAP4-11, DNM1, NRG2, KRTAP4-8, FAM25G, CBFA2T3, RIMBP3, ANXA8L1, SCGB1D1, DNER, LRRC47, FZR1, CNKSR3, ZNF367, KRTAP4-2, SLC7A4, NAP1L3, KCNN3, MCTP1, ITM2C, POLR1D,
SPNS1, SFTPA2, POLGARF, LINC02893, TTC13, SFTPB, GALNT18, FXYD2, ALK, KRTAP4-1, PROC, KRTAP2-3, TRPV3, TACR1, LHFPL3, JRK, STK39, TIMCC, SRMS, SOWAHB, FAM174C, KRTAP2-2, RGS9BP, REPS1, PLCXD1,
PRKAR1B, ASPH, CADPS, ARV1, APOL2, DPEP3, TSTD1, GTPBP6, YDJC, F8A3, EGFL7, NPPB, RFX2, QTGAL, PAH, SCYGR7, SCYGR5, UBE2L3, SCYGR1, CCDC154, RHOD, CCDC85C, CENPS-CORT, NPIPA2, HAGHL,
CCDC106, ARHGAP9, PCNX4, TEF, DACH1, RRAD, ERLN, MOGAT3, H3C13, SLC9A7, ZBTB2, STC1, KCNG2, TSPY10, SLC38A1, PXDNL, CFAP298-TCP10L, ATP2B4, SEC14L2, KRTAP9-7, LILRA6, PDE4C, FBP1, CLUL1, UBE2M,
KRTAP9-9, FCRLB, H2BK1, CT45A8, ANO9, ABCB10, SMIM44, HNF1A, LRP8, IQSEC2, KLHL3, ASMTL, AURKAIP1, FAM133A, ARL4C, TMTC1, GALP, PPP3CA, FAM9A, MCFD2, ANKRD44, EEF1D, ALPP, ASTL, CALY,
KIAA2013, GOLT1A, ERN1, IRS1, TAPBPL, KRTAP1-5, TMEM229A, DAND5, LGI2, CFAP298, CHD9NB, MAB21L4, DUT-AS1, POLK, ILDR1, TRAP1, LCN10, TMEM52, KLHDC3, GNB1, SLC1A6, EDF1, ANGPT4, LONP1, THSD7A,
TALDO1, IER5L, CD248, NDUFAB1, GDNF, MROH6, HCRT, MMP28, SEMA3G, DPEP2, HOXA13, LDHAL6A, KLRG2, KCNH3, SPAG8, ZNF319, MUC6, TENM2, SIGLEC8, NPY4R2, ADAMTS8, FBXO44, OMP, BCL11B, KRTAP5-4,
KRTAP10-10, ZBED1, DHRSX, CDH15, STRBP, SLURP1, CYP2W1, KCNJ11, P2RX5, RGS8, OBSL1, LHCGR, EPHA6, FLII, DGCR6L, SEL1L3, PTTG1IP, SEMA5A, KRTAP9-2, MPZ, DSCAM, JAKMIP3, OTOP1, SLC16A2, BUB1B-PAK6,
TBC1D3G, TMEM213, SLC25A6, NTMT1, VPS26C, ARC, OPLAH, SPTBN5, EPS8L2, FXYD7, USP4, SCYGR8, ADARB2, CACNG5, MRPL14, MAP3K9, EFNA3, NTNG2, TNFRSF14, SCARF1, SAA2, NANOS1, GPR179, DHX58, POU2AF1,
RAB4A, DDTL, ST8SIA2, MRPL30, XKR4, PSIP1, MSANTD1, SLC4A1, RETREG1, GLIS2, TNFRSF18, SCYGR3, ATP8B1, FZD4, LRRC7, UXS1, MDK, KYAT1, SLC47A2, RER1, ELOF1, ANKRD37, SLC7A11, BTBD17, JAG2,
TBC1D3I, FBXO11, NTN4, PABPN1L, PKN2, TGFBRAP1, IGFBP7, CSNK2A2, METAP2, DGKI, SFTPD, RASGEF1A, DNAJC1, CTAG1B, LTBP3, LGALS9C, FAM111B, LY6D, DMPK, IGLL1, COL18A1, MRPS34, DLL1, FBXL15, SHOX,
OR13J1, YIPF2, MORN1, TIMM13, TEX38, ARID3A, WFIKKN1, BACH2, LRRC8D, TMEM238L, TMC6, RNF14, ANKS6, EIF4A3, IGFN1, CALML5, TAFAZZIN, RERE, SAP25, SUPT20HL2, KRTAP1-3, IL3, SOHLH1, IL15RA, DDX28,
CCDC169-SOHLH2, MAN2C1, MPC1L, LRP11, GPS1, KRTAP9-4, SPSB3, NDUFB8, TMEM184A, MYO1E, KRTAP5-1, SLC39A13-AS1, FFAR3, GHDC, PRKCSH, UBTD1, LRRC37A3, SACK1H, MUC2, TARP, ADAMTS5, METAP1, C1QTNF1, PRICKLE1, GKN1,
PADI6, KRTAP9-3, AGXT, SAPCD2, CTU2, ADAMTS18, PSAPL1, NOTCH4, MYCBP2, IL2RB, EPX, PRPH2, CPT1A, MMACHC, DNASE1L2, SOCS1, LRP12, ARF3, NADK2, RNF166, SPRTN, TMEM182, SLC67A2, RNF186, OSBPL7,
PLA2G15, DOCK11, WDR38, PDZRN3, HS3ST5, SCO2, GPR39, CBLN1, CH25H, PHYHD1, RSAD2, DOK7, FAM110A, LYNX1, FYB2, FREM3, SCYGR6, KSR2, ANKRD65, MYO7A, NOXA1, LMBR1, LINGO4, TMEM132C, C1QA,
CHST1, DYRK1B, PPP1R13B, ERG28, ANHX, KRT3, SCT, BARHL2, SF3B2, INHBA, BTBD6, UQCC2, CD209, FHL2, BRF1, CEP104, CST5, IL9R, ICMT, PLXNB3, INSL3, EIF2AK2, RAB40B, RBMS1, PDIA2,
AKR1D1, PRDX5, INMT, APOA5, HLA-DQB2, TJP2, TFR2, TTF2, DUSP6, SLC6A20, KLHL35, RNF228, MINDY4, GRIFIN, TMSB15C, EDEM2, SLC52A3, TMEM121B, CRACR2B, CST4, COL4A3, KRT76, KRT80, PGAP1, PWWP2A,
NOA1, POLR2B, CHD6, SUN1, ARTN, SLIT3, TCERG1L, DACT2, KRTAP9-1, PLIN5, PRSS8, UCMA, SNRPD2, KRTAP9-6, ECI1, EPN3, RPS6KA3, HERPUD1, SPMAP2, SLC22A17, TCIRG1, NBPF10, MICALL2, FIGLA, ATP1A4,
TMEFF2, UQCC3, AGAP5, USP32, SRPX, VTCN1, POTEB3, POLL, GRM5, COL6A2, USP5, ZNF692, MPO, EVPLL, KIF20B, KRT75, HYAL3, NAA80, SHARPIN, SLC6A4, CGREF1, SLC1A7, MAPRE2, IL27RA, NRN1L,
ORC4, NPM2, SCYGR4, SLC25A37, LRIG1, PKD2L1, ZBTB47, KRTAP10-3, SLC38A8, KCNB1, PGLYRP4, PTX4, ING3, ADAMTS17, C1QL3, RC3H1, TMEM114, LPIN1, SLC12A1, FIRRM, KBTBD3, MFNG, DOCK10, DMAP1, BRICD5,
ABR, SLC41A2, SLA2, DDX4, APBA1, BOLA2B, TEKT5, WDR97, H2BC4, FAM89B, LY6L, MMS19, TUBA3E, CYP11B2, CHURC1-FNTB, GSTT2, HES5, AKR1B10, RCAN2, MYZAP, PPY, HNRNPD, TMEM130, RNF224, ADAMTS2,
TMA7B, SFTPA1, GGT6, NPDC1, MYEF2, MATN3, CLPTM1L, MAFK, PTPN5, TRIM47, PRAP1, REXO2, ANKMY1, GRSF1, LHB, AK8, CERS1, STK24, PRLH, CERS3, ENTHD1, TMEM204, TMEM79, C2CD2, TACSTD2,
TOR4A, MMP17, SLC30A2, HRCT1, SMIM29, HID1, LYNX1-SLURP2, KREMEN2, CTAG2, TSPYL5, DCHS2, REEP2, SERPINA1, LRRC14B, QRICH2, GFRA3, BOD1L2, GAS6, MLLT3, CD93, CACNA2D4, LOXHD1, ZBTB18, GLP2R, GSG1L2,
BOLL, EXD3, GRK1, PIRT, NPIPA6, EIF4G2, CCER2, REV3L, SH3GLB2, NME3, NOL12, CREB3L2, PLD5, FGF20, NSMCE4A, PLCB4, PCDH7, ZCCHC2, MPG, PLD6, NRG3, CDKL5, KRT78, CFAP157, DDN,
DMKN, CDK10, MEOX1, SFTPC, CABP7, FOXA1, MCCC1, STXBP6, KCNH8, SEMA4D, MARCHF9, AIRE, SOAT1, AGAP9, KRTAP12-2, UNC13D, PTBP1, SH3KBP1, CENPX, SACK1E, ADM5, LIMS2, CLIP2, ARHGEF39, FAM124B,
FAM135B, RELA, CHTF18, TELO2, FAHD2A, CRACDL, GUCA1ANB-GUCA1A, TPM3, RAB3IL1, KCNK17, TRIM6-TRIM34, ANKRD34B, DSC3, PLAG1, ZNF782, CYP4B1, CYP26B1, CAPN10, MBD1, CLTB, SAC3D1, POTEF, CASKIN1, FBXO15, IGFALS,
EPC2, CTRB1, TMEM25, NHERF1, PRAMEF26, GALK1, FA2H, HRNR, CHRNA4, TLR9, ST8SIA6, KCNMB3, JUP, LLGL1, SYDE2, LOC102724428, CYP3A7-CYP3A51P, ZNF70, GNB1L, RTL10, CCDC187, ELMO1, ZIM2, PEG3, GPM6B,
ACTL7B, RP9, WFDC5, APOL4, NHSL1, SYCE1, FAM236C, NHLRC3, RGPD1, MIA3, CNIH3, RAMP1, TPSG1, SBK1, NKAIN2, NFE2L2, POLR1A, DNAJC5, TNFAIP2, GPHA2, RTBDN, VPS72, PITX3, NPPC, TECPR1,
IRF5, PAPLN, BATF3, SHMT1, TOM1L2, KATNB1, DBH, NR0B1, TSPEAR, ZBP1, SGPP2, RNASE1, AK1, DNMT3L, MPST, REEP1, RIN1, SYCP2, PROM1, GPR37L1, NRAS, ARHGAP30, IGF2, BBS9, BCAR1,
LRRC14, RECQL4, NCMAP, RHOT2, PPP1R9B, PRKACG, RAPGEF1, CCDC78, FGFBP3, PTPMT1, SLC26A6, SLC25A34, TRIM10, LONRF1, GLG1, SEMA3D, TRAM1, CEP131, COLEC12, EXOC3L1, AKAP10, LRRC45, PNMA6A, PIK3R5, RAB35,
USP6NL, MACROD1, PTPN3, PALM2AKAP2, MNX1, SPTB, CRTAC1, SLURP2, SFXN5, SEC14L3, CEBPA, CCDC141, SPPL3, NCALD, DHX33, MYMK, SMG5, MED8, CAMK2A, BTNL9, MUSTN1, EXOC8, EPHA1, PDZD2, ITGBL1,
CD79B, FARP1, CEND1, CAMKK1, STAT5A, PIM2, LRRN4CL, SCPEP1, SNX33, ITSN2, NGB, EPB41L4B, GNPDA1, ACD, POU3F1, FCRL6, CADPS2, NT5DC3, FBN1, GDE1, KCP, TPGS1, ZNF804B, STRC, SPOCK3,
DRD5, TLL2, SIGLEC7, TSPAN32, CPEB4, NCAM2, NAPSA, TENT5A, TBC1D28, NPTXR, KDM7A, ANGPTL2, SLC22A2, GAL3ST3, CENPVL2, DCDC2C, NANOS3, TTC6, BPGM, MAP6, PABPC1L2B, SPPL2A, PRR36, GAREM1, KDM6B,
CROCC2, MZB1, SPDYE2B, PGAM2, SETD1B, PRTN3, TXNDC11, ZNHIT2, PF4V1, LRBA, NAPRT, FAM171A1, AIFM2, SP3, USF2, TPST1, DRC11L, RARRES2, TIMP2, DENND2D, ZNF160, IRS4, SPDYE1, MIF4GD, NPHP4,
RGPD8, KCTD11, CABP4, IQCN, ZNF212, CHKA, GAS2L2, AQP12A, KRT18, CSRP1, SELENON, MCC, RICTOR, ABCA3, ZNF860, HGFAC, RANBP1, LDLRAD1, ST20-MTHFS, RASD1, SLC47A1, LRRC58, RAB11FIP1, PLIN4, FBXL20,
ANKRD13B, TAS1R3, SERF2, MRPL40, TREH, FANCC, MAZ, GLI4, TYSND1, CST2, PML, FLT3LG, POLD4, RGS11, SCN9A, RRAGC, SUSD2, ACER2, CARD9, LEFTY2, SCN4A, SMOX, KPNA7, AMFR, NADK,
CLDN3, ZNF593OS, PDHX, OR5C1, APOBR, BCAP31, TNIP2, ZNF250, TAF11L7, DUSP13B, CHLSN, ARL8A, CLCF1, QDPR, FSCN3, ASMT, ARL11, CCDC69, DGAT1, VWF, FGF22, PNPLA5, PATZ1, EPS8L3, CIROP,
KIFC3, LONRF2, MVP, HMX3, ALDH3B1, BCL2L12, WDR27, LRRC8E, NEK10, KRTAP4-9, COLEC11, PLA2G2F, ADAP1, CPNE2, EIF4EBP3, AKAP5, SLC22A16, ETF1, ATP6V0C, FEM1C, STXBP5, TRPV2, OR10H1, CDKN2A, TEX13B,
MORN3, S100A4, S100A3, IRGM, RTKN2, PICK1, ROBO3, RBL1, CNBD2, LRRC34, PLEKHD1, SLC24A4, NLRC5, STAB1, BTC, PIAS4, FAM20A, LCK, ISYNA1, FOLR2, TMEM117, ATP2B1, NBEA, PCDH8, KCNH1,
KLK6, TERT, ERCC3, CAPN6, PHF10, CAPN8, CASTOR1, SPIN2B, SIGLEC14, GAB3, KRTAP9-8, TENT5B, CD164L2, MOGAT2, CEP170B, CT45A7, TAS1R1, CGB1, PPAN-P2RY11, HSPBP1, CDK3, HSPA12A, ESRRB, FITM2, CEL,
ZMAT3, SHD, GRID1, FOXS1, TMEM86B, MICU2, ELMO3, ATOH7, VAV2, CLSTN1, F2RL3, MATK, ITGA5, SPRN, GRTP1, SLC22A23, B4GAT1, ARHGAP22, CPNE6, PRPS1L1, GRIK4, DDX51, IP6K2, SLC15A4, SIGLEC11,
CHRND, FBXW4, CNRIP1, TKT, GRM2, CYP4F3, CCL21, LZTS1, TRPM1, MT4, GFRA4, TTC39A, LHX6, SCARB1, SCRIB, GSC2, VPS28, SZT2, POFUT2, KCNV1, ROGDI, MRGPRF, SERINC4, GYPE, INS-IGF2,
INS, CCN2, SAXO1, RRAGA, SBF1, TM7SF2, CLDN19, CTSE, TTBK2, MYBPH, ADSS1, LGALS3BP, CACNA2D3, CD7, RBM15B, SSTR2, NOC4L, SIGLEC5, CAVIN3, THEM5, CCNK, INTS15, CDH2, PHGDH, PHLDA3,
CHAD, PMEPA1, ATP4B, BTG1, SH2D3C, PIKFYVE, CAMSAP3, GAN, SSX2IP, SMARCC1, POU4F1, KIAA0319L, PANX3, ZBTB6, SCAI, GAS1, GIPC1, NECTIN4, FBXL8, PGAM4, GNG13, TRIM25, KLC4, ADRA1A, SPDYE10,
DMRTC1, RPRM, SOX3, CDK20, ANKRD13C, SEPTIN11, SIGIRR, NXPH4, C1RL, PNMA3, GOLGA6L22, TRIM7, ZCCHC12, CLIC4, PNO1, PPP2R3B, SMTNL2, HMGN2, HDDC3, DHFR, B4GALT2, RAB4A-AS1, IRS2, MED14, KCNMA1,
GFY, PTH2, KRTAP10-4, AFF2, ESPNL, POTEH, ZMYND10, KLHDC4, GPR17, LMO1, NAALADL1, PTPRS, EXOSC6, RRP1B, PTPN1, KRTAP10-1, KCNA7, CMTM2, RAPGEF5, PSMF1, MIPEP, SPTLC2, CTNND2, NPAP1, TUBB4B,
KRTAP17-1, UBE2Q1, IL17REL, ADCY5, LRRC4, KRTAP1-1, FTCD, CPOX, GSAP, PDK3, MFSD8, C1R, TMEM210, SMIM32, ITGB8, PARP1, PIP4P2, BRD1, KNCN, BEX5, BEAN1, SCAP, PROZ, SFRP5, FRAT2,
DHH, EBNA1BP2, MCRIP1, EGR3, HOOK3, N4BP1, MIURF, SLC48A1, PARP12, MAGEC2, TNS1, MRPL36, SPDYE2, SLC12A7, TPSD1, HMMR, ENO1, PGLYRP1, ACY3, ZFAND1, FN3K, FOXI3, SLC25A1, POTEA, RSL1D1,
GREB1, KLHL30, CRB3, GRN, GRK6, OTUD7A, SLC46A1, ADIRF, ENTREP2, GGT1, MISP, MPP2, EFNA4, EFNA4-EFNA3, GLRX2, ZC3H12A, SHANK2, ALX4, ATL3, PRDM4, POLG2, RBBP8NL, TOLLIP, ADGRG6, CD99,
ABCB6, PRDM11, TMEM184C, DLX2, TAF10, KRT14, CCDC93, CTSD, HTR7, BCAS1, SHISAL1, PSMB11, AGA-DT, CCDC188, ISOC2, APOBEC3G, GBX1, TLX2, XIRP1, PLEKHG6, SLC25A22, ARHGAP20, MAPK11, PROP1, ATPAF1,
PYGM, FRMD3, RAB6B, DRC3, NPY2R, TMEM80, THOC3, CHCHD7, CSDC2, ZNF592, NRIP3, VPS26B, REM2, GCM2, TBX10, UBTF, PHPT1, IMP4, CSTB, STOML1, TH, TRRAP, GINS2, CDH17, NSUN5,
POTEG, BCL2L10, RSPH3, NDUFAF1, FFAR1, ZP3, POMGNT2, MASP2, CHODL, CENPM, SMIM45, DEAF1, CEBPE, ZNF652, PDF, LTB4R, CIDEB, SCAMP3, PNKD, CD5, FAAP100, TRMT61A, GPNMB, COL4A4, EPS15L1,
HS3ST1, MRPL41, IFNL3, SH3BGRL3, ACP6, CUEDC1, QTMAN, FCN2, PPP2CA, CELF1, GINS1, SEMA6B, THSD8, CRIP2, KRT36, FAM78A, GPR68, APOBEC3B, CRYL1, DAPL1, NBPF11, PYCR1, LRP5, SCNN1G, LITAFD,
CPSF3, SLC9D1, GNAL, S100A9, MAP4K1, SPC24, HECTD3, GPR155, TGFBR3L, RORC, PLD4, FAXC, ATAT1, MDGA1, HUS1B, PVALEF, OR6J1, AADAT, HEXD, CCDC88B, OGFOD3, IL7, MALL, FAM47E-STBD1, TMEM178B,
KRT32, NR4A3, NUP210, RHOC, BCLAF3, CCL17, TSPAN13, KRT24, DMBX1, BTNL3, SLC39A11, UACA, ELANE, FBXO33, HIBCH, SC5D, RPUSD1, PPP1R1B, PACC1, KIF3C, RPUSD4, SIRAL1, RPEL1, PROSER1, CIMIP2A,
KIF12, CPHXL, SULT2B1, SLC22A25, THPO, ABHD18, KRT34, ERMN, NT5C2, SLC2A8, PCDHA6, VTN, TUBB2A, CSGALNACT1, FAM81A, HAX1, BNIP3, SH3BGRL, KCNK18, RITA1, RLN2, OCA2, LRCOL1, USP14, CCNDBP1,
COASY, DDHD1, ACSM2B, PIK3CB, KCTD8, H2BW1, SDR9C7, CREG1, ADAM12, MAP7D2, MYBBP1A, CLDN9, GNPTG, RNASEH1, SPATA12, FAM193B, LYPD2, CHIC2, GABRD, GTF2IRD2B, RNASEH2A, GPR148, HS3ST6, LRPAP1, CYP51A1,
PPM1F, SNX4, TINF2, SLC9A2, SETD3, TMEM243, GPR139, PCOLCE, MEI1, PDPK1, ECSCR, GARIN5A, SIGLEC6, ESRP1, SLC1A2, RGS2, PIGM, TUBA3D, FGF1, LRRC55, ROCK1, SYT13, SYNRG, MYH9, OSGIN1,
CYP11B1, ANAPC1, ADA2, PPM1H, MEGF11, IL11, PUF60, ACBD7, CYB561D1, NPRL2, NAA30, FAM184B, RGMA, EVPL, SAMD12, PANX2, PSTK, CYP8B1, FKBP5, TBCC, ANKRD2, SCARA5, NEFL, SLFN12, CHST9,
GPR108, BRSK2, SLC29A3, CDRT15, CCDC144A, TMPRSS4, ANAPC2, SPATA4, PTGES3, TRIM35, PTK2B, VEGFB, HAMP, BCAT2, ADCY7, LHFPL5, TTC31, INF2, KRT6A, GSDMD, VMO1, CDK4, LRATD2, NAA25, ACOT9,
PIP4K2A, KRT38, TNIP1, MTCH2, ZNF205, RIPK4, ISY1-RAB43, PLA2G2A, PTCRA, SPDEF, LDB3, STXBP2, CFAP107, CIAO3, NPLOC4, PXDN, SMAD9, NOVA2, LPCAT4, NOL3, PLA2G4F, ANO7, SLC23A3, ZZZ3, ARL6IP4,
EEF1AKMT4-ECE2, DENND3, DPY19L2, PES1, SRSF7, CALR, DESI2, COL9A2, JAKMIP1, IQCK, ADGRB2, GRAPL, ANKRD12, ANK1, PRKCB, PEPD, H2AC19, MBL2, LNX2, WNT5A, KCNQ4, LHX2, NWD2, CPZ, FXR2,
NOP9, PLXND1, PRKCA, SERPIND1, DNAJC4, PPP1R3D, TTC9B, SCFD2, RASGEF1B, GPR15LG, CYP26A1, CEP295NL, CPA6, SAMTOR, KIF1C, HSD3B7, GAL3ST1, FAM131C, SLC66A1, KCNG4, EOMES, MBD4, ARHGAP45, CAMSAP2, GPR135,
CYRIB, RNASE7, ATP2A1, JAG1, WEE2, HHEX, RTN4R, OXTR, GOLGA6L25, CRELD1, PTK7, TRAPPC2L, SMIM10L2B, PCNX2, ADGRG5, CD163L1, RYK, NUDT4B, PPP1CC, KLF13, RORA, MMP1, CST3, VAMP1, ZFR2,
NOL7, CCDC28B, PDE5A, CIRBP, GPR35, USP33, ANXA11, MFSD6L, MAP4K3, ACAN, TDRD5, CCDC89, KRTAP1-4, TCF15, LOC107987479, PHF21A, PKN1, LMNTD2, PDCD7, EME2, RBMY1D, GSPT1, RHPN2, CPSF7, SDHAF2,
CDNF, APOB, PRR20E, COL2A1, KIAA1549, PPP6R1, TWIST1, XKR6, F8A1, F8A2, KLHL2, TMEM97, FGF17, CLTCL1, RBM24, S1PR4, PODXL2, RANBP9, MUC21, MAP2K2, SDCBP2, MTMR7, PHAF1, TM7SF3, HNRNPU,
GOLGA8M, RENBP, SMIM1, TRMT61B, MMP11, NPM3, FAM240C, SCARF2, SNAPC2, CDCP1, FBXO3, GNB3, ECHS1, GNAS, DEF8, GPR78, ATOSB, ELL3, FAM90A26, KRTAP19-2, HECTD4, PLXNB1, LGI3, G0S2, MPRIP,
NIPSNAP1, CES2, CIAO2B, PPP4R3A, TARS3, TRIP6, CACUL1, MMRN2, CABP2, NTHL1, OR6B3, PTPN12, MED24, CELF5, AKNAD1, CLCC1, CSF1R, AWAT2, D2HGDH, GIT2, DIRAS2, ASB2, ACTL7A, NKAIN4, ARFGAP1,
ABCA2, TFAP2A, SMIM40, IPO9, FOXB2, HOXA7, DACT3, USP38, SHISAL2B, OCIAD2, CHMP4B, APOBEC3D, MYO5B, SLC7A8, PRODH, TRPC4AP, C1QL1, PHGR1, GARIN3, EPB41L3, SNPH, NKPD1, MAD2L2, NEURL1B, IZUMO2,
NGF, EPS15, VASN, PTCHD3, WNT10A, HIF1AN, RCC2, CKM, CIMIP2B, LHX9, NPIPA3, TMEM221, SNX5, SCOC, NPBWR2, SMARCB1, IRF2BP2, KRT16, GPR143, SHROOM2, FAM110C, FBXO5, SACS, FPR2, PPIL6,
XTBD1, EXOC3, TRPV6, TAF11L9, TAF11L10, FOXN1, SVIL, CNGA4, FHIP1B, TCFL5, TAC3, NUBP2, FYCO1, CYB561, VWA5B1, DCLK3, EIF3K, COMP, DYM, ZNF746, PIGW, IGFBPL1, SH2B2, AGPS, LPAR2,
MBTD1, ATP2C2, CHI3L1, EPOR, SPMIP10, RSPH6A, SZRD1, EIF3CL, FAM220A, SMIM10L3, CORIN, ADARB1, RAPSN, TEDC1, NAXD, SNX29, PLEK, TWNK, MTMR12, COL20A1, LFNG, LRRC74B, TMEM238, RAB43, EIF3G,
CDA, POLR2J3, ACADSB, GAB2, ITGA11, HS6ST1, PRSS50, TNFRSF10A, RRAGD, ANPEP, SHC3, LPIN3, ENTPD6, DSCAML1, SPAG9, PRAMEF19, SPATA25, RNF151, CARS1, INCA1, PACSIN1, CEP76, H2AB2, TACR3, MESP1,
RNF39, NOM1, CDHR1, TMTC4, SLC15A1, ZNRF4, TRMT11, C1QTNF5, FGFR3, UCN, NALCN, MTNR1B, H3Y2, STXBP1, H2BC17, KRTAP5-10, ANKDD1A, ACADVL, TMEM245, LYSMD4, GADD45GIP1, SFXN4, RNF103-CHMP3, ACACB, PITPNB,
KCNS2, KLHL31, GABBR2, DENND4B, RASGRP2, VILL, RAPGEFL1, STAU2, DLL4, IL4, MIIP, PLA2G6, TTC9, RNF212, SLC60A1, DDX55, COX7A1, ANGPTL4, TRIM9, RAX2, FBXL6, OLFM1, PADI1, SOX15, PSMG1,
ACVR1C, PYDC1, MYOG, IL3RA, HTR3C, KRT6B, MOXD1, PMPCB, KLHL18, MAPKAP1, RASGRP1, ACAP3, CYP2A6, RAB18, ITGB1BP1, SLC25A4, CMTM4, FOSL1, POTEI, WFDC1, CYSRT1, MFSD2B, USF1, PLPP4, IL6ST-DT,
BOC, ANKRD36, CEMP1, GAS7, ARHGAP23, KRTAP12-4, GUCA2B, LY86, LRRIQ4, FXYD5, VSX1, SBK3, GJA3, TESC, PPEF1, GHRH, SOX10, ALKAL2, ACER1, DOCK9, SACK1C, GNG3, PLEKHN1, DUS2, NOL9,
ALOX12B, JMJD8, KDF1, SSH3, PFKFB4, ADAMTS16, RAP1GDS1, TM9SF1, GALR3, CPA4, PRB2, ZNF180, NBPF1, NTSR1, SETD2, ATRNL1, KRT85, CELA3A, ACAD9, PURG, WRN, ZNRF2, PRKAA2, PLPP3, ACE,
ERP27, MGAT5B, SLC32A1, NFKBIL1, PANK1, TEX15, SPSB1, UCP1, COQ6, FRMD5, NPPA, SPI1, ASPNAT, ZNF485, STAT6, ISM2, CYB561D2, TRIM22, ADI1, MYH3, CLIP1, MTUS1, FIBCD1, AKIP1, DENND2B,
PAG1, KRTAP10-8, IQSEC1, TSR3, RPS11, ARMCX5-GPRASP2, SDF4, ACTR3C, FAM90A1, SLC2A5, MPDU1, DEFB135, MUC5B, ZNF385C, KRT33B, LTA, PKNOX1, TTLL2, NFE2, ATOH8, GOLPH3, DIDO1, DRD1, MYCL, UROC1,
PRR15, HEYL, MYO7B, DDX24, IFI27L1, PCDHA4, APOLD1, GFOD2, GDF15, NES, PTPN4, TMDD1, RNF123, TRARG1, MEGF10, DYNLT4, PBRM1, PRR18, TMEM131L, TMEM51, FUT7, CST11, HHIP, HARS1, RASEF,
LIMA1, POLRMT, CYP2R1, GPHRA, TEX29, LIN9, EFR3B, NRIP2, KARS1, DLL3, KCNN4, PHOSPHO1, RWDD1, MAN2B1, CERS6, IPMK, COMMD7, UFC1, NHLRC1, RNF4, LRRC75A, ATXN7L1, ANKRD16, ABCC4, SLC25A30,
NXPH2, SSC5D, SOX1, HES4, AVPR2, EFCAB14, EDN3, GRIN3A, N4BP2L1, MAPDA, CDC25C, FLT1, ANKRD18B, CALML6, ZNF490, AKAP17A, ADGRL1, LAMA5, FBXL14, SLC4A3, NPIPA8, OSBPL5, BCL7B, ANAPC10, DHRS1,
DDRGK1, BEST4, GEMIN6, NSD2, ZFYVE27, TIRAP, WFIKKN2, OTOF, ACTG1, PTPN23, SLC7A10, MRGBP, SH3BP5, EXOC2, HTR5A, PDCD5, E2F2, MIS18A, SOST, MOB3B, FAM217B, KRT73, AMER1, CYP24A1, PITX1,
RND2, SQSTM1, ABHD14A, THBD, BEX2, CXXC1, ZNF19, KHDC4, KLHL23, POLN, HAUS3, IER3, CD2AP, CENPB, SLC26A8, HIRA, BAIAP2L2, NCBP2AS2, MAP7, LMF1, AGAP6, VEGFD, TMEM158, APCDD1L, DNPEP,
LCAT, WHR1, MAN1A2, CHSY3, SAAL1, FUCA1, TBC1D24, TEX28, TKTL1, SF3A3, H1-8, RNF223, ADGRA1, ASTN2, RPL35, RNF225, TET3, BGLAP, SLC52A2, TMEM179B, CTNS, DISP2, TTLL10, SLC27A5, HNRNPC,
FDFT1, SLC67A1, SPG11, SACK1G, ZFTRAF1, MPP3, LMBR1L, KCTD12, ANKRD62, MSRB1, HPSE, ARF5, THRSP, SCYGR10, TMEM132E, GNG14, PRSS38, SNAPC4, LHX3, LCE3E, CPT1B, COLGALT2, JUND, PIP4P1, RNASE3,
PSME4, IFIH1, GCA, MCF2L, RLN1, TAC4, OLIG3, CYP4F2, ATP8A1, ZNF138, VASH1, QSOX1, ATXN1, SEPSECS, ZNF316, PINK1, CD320, CERCAM, TNS1-AS1, GSG1L, MBD5, TREML2, NAT9, DUSP8, TRIM32,
NAT8, MX2, STON1-GTF2A1L, JAKMIP2, LCE3B, PLA2G10, CYP46A1, MAGI3, MKKS, NAA20, PKMYT1, IL17C, GRM4, VAV3, ABTB3, SMIM43, DNAJB8, KIF26B, SLC22A6, OPCML, PRR23E, PAWR, IFFO2, MYO19, SEMA7A,
HEG1, BCL6, RALGPS1, DENND5B, MAP4K2, TUBB4A, PLPP7, DENND11, PLA2G4B, CD74, DND1, AKR7A2, CLIC3, FAM76A, CLSTN2, UBQLN3, HSPA14, MSANTD7, RPS6KA5, COG5, DUS4L-BCAP29, SLC1A5, KCNA3, CTDSP2, SLTM,
HOXC12, TMEM132A, RNF19B, MXD3, PVALB, LCNL1, FTHL17, PRKACB, CD8B2, GPR152, FRMPD1, LMNB2, IHH, PDCL, AGPAT5, CDYL2, BHLHE23, DYNC2I1, YBX2, KRT81, AEBP1, NOL4L, RFNG, KMT2C, PLBD1,
MEIG1, UNC93B1, OPRK1, XRRA1, SPCS2, CHCHD10, IMMP2L, TMEM134, TXNDC16, KCNK9, THAP2, DGKD, ZG16, SLC29A2, KMT2E, SLC75A1, NACC2, CELF3, IL4R, PIWIL3, WNT3A, CELA1, SQOR, CNOT6, BIN2,
PRDM6, TMT1B, USHBP1, ADCY6, KCNH2, VASH2, CCN6, TMEM215, ADCY4, FGD1, NEXMIF, PHLPP2, DEFB124, PTGIR, SLC7A5, CRYZ, MTA1, SMTNL1, CD300C, CADM2, MYG1, TMEM170B, ZNF667, GJA4, MIS12,
ATP13A1, LYZL6, KLHL26, ORAI2, CARMIL3, TMX1, ENDOV, SRRM5, HLF, SYTL1, TNFSF14, CD81, TRIM75, CGB3, IFITM5, SYNJ2, PRDM2, OIP5, DEFB1, IGSF22, MC5R, PPP1CB, BSPRY, RDH5, DET1,
RGS6, WNT6, GPD1, DRC4, KRTAP3-1, CSF3R, SLC18A2, MRGPRE, ABCC12, FBXO42, ASB1, ECT2, TTC9C, HNRNPUL2, MZT2A, GM2A, GBE1, SYTL2, AMIGO1, ACAP1, ZNF395, GUCA2A, SIGLEC1, TRA2B, CCDC158,
TBC1D9B, SYNC, NIBAN3, IFT70A, IFT70B, FBLN2, CLDN5, GTPBP2, MAD2L1BP, CASZ1, RGL3, STMN1, ADAM11, MYL10, RPLP2, NDUFS6, TMEM132D, VMA22, EPB41L1, CALM2, CABLES2, PCBP1, ERICH3, HCN2, ADAMTS4,
IGSF9B, NSMAF, LCN1, MXRA7, TLR5, ZNF787, BRINP2, SLAIN1, DPP6, CHST13, CASP6, FUT2, ARMH1, TMPRSS12, RREB1, RBM47, RPS29, SNRPN, RASSF2, TTC19, ACP2, FASTKD5, TPD52L2, ZFHX2, SYT12,
NPFF, PDE10A, BCAM, IGSF3, CDK2AP2, PLCH1, CD96, PXMP2, ERO1B, FAM180A, RAB7B, SLC38A11, GABRA3, DCUN1D2, SFT2D3, ADGRG3, LILRA4, PLCB3, KRT5, RRP36, SH3BP2, SLC38A10, ADGRA3, ATXN7L2, EIF2D,
CFAP119, PRSS12, PAIP2B, TAF11L8, OSBPL8, CTSG, ATP8B3, ERICH1, TUT4, CFAP92, GPR3, RBPJL, BAG1, NPSR1, KRTAP12-3, FAHD1, PGAM5, CCZ1B, ACSS1, FAM110D, EXOC3L4, CDCA8, AIRIM, CLPS, SCAMP4

Link: https://ncbi.nlm.nih.gov/gene/429
